GGCCUCU
Homo sapiens, miEAA, miRBase Seed family mature

microRNAs (2):
- hsa-miR-6744-3p
- hsa-miR-4757-5p
